# T cell differentiation (GO:0030217)

Organism: Danio rerio
Source: FishEnrichr library GO Biological Process 2018
Set type: genes annotated to a Gene Ontology biological process

Genes (19):
- agtpbp1 (ATP/GTP binding carboxypeptidase 1)
- arpc1b (actin related protein 2/3 complex, subunit 1B)
- blm (BLM RecQ like helicase)
- eps15l1b (epidermal growth factor receptor pathway substrate 15 like 1b)
- gemin5 (gem nuclear organelle associated protein 5)
- ikzf1 (IKAROS family zinc finger 1 (Ikaros))
- il7r (interleukin 7 receptor)
- jak1 (Janus kinase 1)
- jak3 (Janus kinase 3 (a protein tyrosine kinase, leukocyte))
- lck (LCK proto-oncogene, Src family tyrosine kinase)
- lef1 (lymphoid enhancer binding factor 1)
- lsm8 (LSM8 homolog, U6 small nuclear RNA associated)
- prkdc (protein kinase, DNA-activated, catalytic subunit)
- ptger4a (prostaglandin E receptor 4 (subtype EP4) a)
- rag1 (recombination activating 1)
- rag2 (recombination activating gene 2)
- rpl22 (ribosomal protein L22)
- snapc3 (small nuclear RNA activating complex, polypeptide 3)
- tnpo3 (transportin 3)
